# EXEMESTANE

Organism: Homo sapiens
Source: DGIdb

Targets (16):
- ESR2 (estrogen receptor 2): CIViC, PharmGKB
- PGR (progesterone receptor): FDA, PharmGKB
- NFE2L2 (NFE2 like bZIP transcription factor 2): DTC
- TCL1A (TCL1 family AKT coactivator A): PharmGKB
- IGF1R (insulin like growth factor 1 receptor): CIViC
- CCDC148 (coiled-coil domain containing 148): PharmGKB
- CYP1B1 (cytochrome P450 family 1 subfamily B member 1): NCI
- BGLAP (bone gamma-carboxyglutamate protein): NCI
- ESR1 (estrogen receptor 1): CGI, FDA, PharmGKB
- AKR1C3 (aldo-keto reductase family 1 member C3): PharmGKB
- CYP19A1 (cytochrome P450 family 19 subfamily A member 1): inhibitor; ChEMBL, GuideToPharmacology, TEND, TTD, TdgClinicalTrial
- MAP4K4 (mitogen-activated protein kinase kinase kinase kinase 4): PharmGKB
- ERBB2 (erb-b2 receptor tyrosine kinase 2): CGI
- TUBB1 (tubulin beta 1 class VI): PharmGKB
- STK11 (serine/threonine kinase 11): JAX-CKB
- AR (androgen receptor): DTC
